microRNA set: doxorubicin metabolic process
Species: Homo sapiens
Database: miEAA, miRPathDB GO Biological process mature

microRNAs (3):
hsa-miR-943, hsa-miR-155-5p, hsa-miR-34a-5p
